Organism: Homo sapiens
Source: miEAA, GO Annotations indirect mature

microRNAs (122):
- hsa-let-7b-5p
- hsa-miR-1-3p
- hsa-miR-103a-2-5p
- hsa-miR-103a-3p
- hsa-miR-10a-5p
- hsa-miR-1245b-5p
- hsa-miR-1250-3p
- hsa-miR-1298-5p
- hsa-miR-153-5p
- hsa-miR-155-3p
- hsa-miR-155-5p
- hsa-miR-15b-5p
- hsa-miR-16-5p
- hsa-miR-17-3p
- hsa-miR-183-3p
- hsa-miR-185-5p
- hsa-miR-188-5p
- hsa-miR-1914-3p
- hsa-miR-197-3p
- hsa-miR-200b-3p
- hsa-miR-200c-3p
- hsa-miR-204-5p
- hsa-miR-211-5p
- hsa-miR-217-5p
- hsa-miR-22-3p
- hsa-miR-223-5p
- hsa-miR-224-5p
- hsa-miR-24-3p
- hsa-miR-26b-5p
- hsa-miR-297
- hsa-miR-298
- hsa-miR-29a-3p
- hsa-miR-29b-3p
- hsa-miR-29c-3p
- hsa-miR-302b-5p
- hsa-miR-302c-5p
- hsa-miR-302d-5p
- hsa-miR-30a-5p
- hsa-miR-30b-5p
- hsa-miR-30c-5p
- hsa-miR-30d-5p
- hsa-miR-30e-5p
- hsa-miR-3142
- hsa-miR-3143
- hsa-miR-3158-5p
- hsa-miR-3180-5p
- hsa-miR-32-5p
- hsa-miR-330-5p
- hsa-miR-335-3p
- hsa-miR-335-5p
- hsa-miR-34a-5p
- hsa-miR-34c-5p
- hsa-miR-3606-3p
- hsa-miR-3616-5p
- hsa-miR-363-5p
- hsa-miR-3672
- hsa-miR-3685
- hsa-miR-369-3p
- hsa-miR-384
- hsa-miR-3923
- hsa-miR-423-5p
- hsa-miR-429
- hsa-miR-4306
- hsa-miR-4325
- hsa-miR-4418
- hsa-miR-4446-3p
- hsa-miR-4452
- hsa-miR-4480
- hsa-miR-4635
- hsa-miR-4644
- hsa-miR-4659a-3p
- hsa-miR-4659b-3p
- hsa-miR-4693-3p
- hsa-miR-4709-3p
- hsa-miR-4721
- hsa-miR-4743-5p
- hsa-miR-4762-5p
- hsa-miR-4795-5p
- hsa-miR-483-3p
- hsa-miR-501-3p
- hsa-miR-502-3p
- hsa-miR-509-3-5p
- hsa-miR-509-5p
- hsa-miR-511-3p
- hsa-miR-513a-3p
- hsa-miR-513c-3p
- hsa-miR-516b-5p
- hsa-miR-5192
- hsa-miR-520a-5p
- hsa-miR-525-5p
- hsa-miR-552-5p
- hsa-miR-567
- hsa-miR-5692a
- hsa-miR-5696
- hsa-miR-573
- hsa-miR-579-3p
- hsa-miR-6499-3p
- hsa-miR-664b-3p
- hsa-miR-665
- hsa-miR-670-3p
- hsa-miR-6745
- hsa-miR-6777-5p
- hsa-miR-6804-5p
- hsa-miR-6807-3p
- hsa-miR-6829-5p
- hsa-miR-6832-3p
- hsa-miR-6864-3p
- hsa-miR-6866-3p
- hsa-miR-6867-5p
- hsa-miR-6875-3p
- hsa-miR-6880-5p
- hsa-miR-6885-3p
- hsa-miR-6894-5p
- hsa-miR-7154-3p
- hsa-miR-744-3p
- hsa-miR-765
- hsa-miR-766-5p
- hsa-miR-767-5p
- hsa-miR-8084
- hsa-miR-9-5p
- hsa-miR-92a-3p
- hsa-miR-92b-3p

microRNA set: phosphatidylinositol metabolic process (GO:0046488)
